GO term: glycine:proton antiporter activity
Species: Xenopus laevis
Database: Gene Ontology annotations
Description: Enables the transfer of a solute or solutes from one side of a membrane to the other according to the reaction: glycine(out) + H+(in) = glycine(in) + H+(out).
Identifier: GO:0140799
Parent terms: is a proton transmembrane transporter activity; is a glycine transmembrane transporter activity; is a amino acid:monoatomic cation antiporter activity
Aspect: molecular function
Evidence codes: ISS sequence or structural similarity

Genes annotated directly (1):
- slc32a1.S (solute carrier family 32 member 1 S homeolog): enables, ISS
